Oxidative Phosphorylation Deficiency
Homo sapiens, Enrichr library GeDiPNet 2023

Set type: genes associated with a disease
Resource: http://gedipnet.bicnirrh.res.in/

Genes (10):
- QRSL1 (glutaminyl-tRNA amidotransferase subunit QRSL1)
- SCO1 (synthesis of cytochrome C oxidase 1)
- NOL3 (nucleolar protein 3)
- POLG (DNA polymerase gamma, catalytic subunit)
- NUBPL (NUBP iron-sulfur cluster assembly factor, mitochondrial)
- SOD2 (superoxide dismutase 2)
- FOXRED1 (FAD dependent oxidoreductase domain containing 1)
- MPV17 (mitochondrial inner membrane protein MPV17)
- NOS2 (nitric oxide synthase 2)
- MGME1 (mitochondrial genome maintenance exonuclease 1)
